neuromuscular synaptic transmission (GO:0007274)
Drosophila melanogaster, FlyEnrichr library GO Biological Process GeneRIF Predicted zscore

Set type: genes predicted for the term from their co-expression with genes already linked to it

Genes (86):
- sas (stranded at second)
- rn (rotund)
- ogre (optic ganglion reduced)
- CaMKII (Calcium/calmodulin-dependent protein kinase II)
- ihog (interference hedgehog)
- uif (uninflatable)
- DIP2 (DISCO Interacting Protein 2)
- PIP4K (Phosphatidylinositol 5-phosphate 4-kinase)
- fng (fringe)
- Nf1 (Neurofibromin 1)
- Ser (Serrate)
- Wnt5 (Wnt oncogene analog 5)
- Ptp10D (Protein tyrosine phosphatase 10D)
- Cad99C (Cadherin 99C)
- Inx2 (Innexin 2)
- Pur-alpha (Purine-rich binding protein-alpha)
- ec (echinus)
- ds (dachsous)
- Cirl (Calcium-independent receptor for alpha-latrotoxin)
- kug (kugelei)
- Dll (Distal-less)
- Act5C (Actin 5C)
- Dad (Daughters against dpp)
- Nrg (Neuroglian)
- vari (varicose)
- Ten-a (Tenascin accessory)
- mle (maleless)
- rols (rolling pebbles)
- Cip4 (Cdc42-interacting protein 4)
- TBPH (TAR DNA-binding protein-43 homolog)
- fra (frazzled)
- Lrrk (Leucine-rich repeat kinase)
- 18w (18 wheeler)
- sd (scalloped)
- wit (wishful thinking)
- DCP2 (Decapping protein 2)
- ths (thisbe)
- Eph (Eph receptor tyrosine kinase)
- exd (extradenticle)
- mth (methuselah)
- heph (hephaestus)
- PlexA (Plexin A)
- Sema2b (Semaphorin 2b)
- sano (serrano)
- Sxl (Sex lethal)
- rl (rolled)
- Fas3 (Fasciclin 3)
- PlexB (Plexin B)
- Pcf11 (Pcf11 cleavage and polyadenylation factor subunit)
- Cad96Ca (Cadherin 96Ca)
- wg (wingless)
- Tollo (tollo)
- Zyx (Zyxin)
- disp (dispatched)
- aPKC (atypical protein kinase C)
- beta-Spec (beta Spectrin)
- Ada2a (transcriptional Adaptor 2a)
- fz2 (frizzled 2)
- esn (espinas)
- Egfr (Epidermal growth factor receptor)
- EcR (Ecdysone receptor)
- stan (starry night)
- bowl (brother of odd with entrails limited)
- Ephrin (ephrin)
- Nrx-IV (Neurexin IV)
- ewg (erect wing)
- dally (division abnormally delayed)
- emc (extra macrochaetae)
- dlp (dally-like)
- grh (grainy head)
- sinu (sinuous)
- ed (echinoid)
- Nipped-A (Nipped-A)
- ci (cubitus interruptus)
- Gli (Gliotactin)
- dlg1 (discs large 1)
- zfh2 (Zn finger homeodomain 2)
- unc-13 (unc-13)
- ft (fat)
- Cap-H2 (Chromosome associated protein H2)
- shg (shotgun)
- wnd (wallenda)
- Lar (Leukocyte-antigen-related-like)
- AGO1 (Argonaute-1)
- Toll-7 (Toll-7)
- Psi (P-element somatic inhibitor)
